N-acetylgalactosamine kinase activity
Danio rerio, Gene Ontology annotations

Catalysis of the reaction: ATP + N-acetyl-D-galactosamine = ADP + N-acetyl-alpha-D-galactosamine 1-phosphate.

Identifier: GO:0033858
Parent terms: is a phosphotransferase activity, alcohol group as acceptor; is a carbohydrate kinase activity
Aspect: molecular function
Evidence codes: IEA electronic annotation

Genes annotated directly (1):
- galk2 (galactokinase 2): enables, IEA
